Organism: Mus musculus
Source: Gene Ontology annotations
Aspect: biological process
Evidence codes: IMP mutant phenotype

Genes annotated directly (1):
- Helt (helt bHLH transcription factor): acts upstream of or within, IMP (occurs in midbrain) PMID:16968817

GO term: GABAergic neuron differentiation in basal ganglia
The process in which a neuroblast acquires the specialized structural and functional features of a GABAergic inhibitory neuron in the basal ganglia. Differentiation includes the processes involved in commitment of a neuroblast to a GABAergic neuron.
Identifier: GO:0021858
Parent terms: is a GABAergic neuron differentiation
